PD134551
Homo sapiens, Probes & Drugs

Targets (7):
- AXL (AXL receptor tyrosine kinase): biochemical pActivity 5.97
- KIT (KIT proto-oncogene, receptor tyrosine kinase): biochemical pActivity 5.27
- MST1R (macrophage stimulating 1 receptor): biochemical pActivity 6.14
- SRC (SRC proto-oncogene, non-receptor tyrosine kinase): biochemical pActivity 4.77
- PDGFRA (platelet derived growth factor receptor alpha): biochemical pActivity 5.63
- KDR (kinase insert domain receptor): biochemical pActivity 4.74
- MET (MET proto-oncogene, receptor tyrosine kinase): biochemical pActivity 9.22
